Disease: Uridine-Cytidineuria
Species: Rattus norvegicus
Database: Rat Genome Database disease ontology annotations
Identifier: DOID:9002276
Synonyms: SLC28A1-RELATED CONDITION; URCTU
Parent terms: is a inherited metabolic disorder
Evidence codes: ISO sequence orthology

Genes annotated directly (1):
- Slc28a1 (solute carrier family 28 member 1): ISO from OMIM; ISO from ClinVar PMID:25741868
